Organism: Mus musculus
Source: Enrichr library MGI Mammalian Phenotype Level 4 2024
Set type: genes associated with a phenotype
Resource: http://www.informatics.jax.org/

Genes (9):
- Apc (APC, WNT signaling pathway regulator)
- Axin1 (axin 1)
- Gdf3 (growth differentiation factor 3)
- Ldb1 (LIM domain binding 1)
- Lhx1 (LIM homeobox protein 1)
- Nckap1 (NCK-associated protein 1)
- Plpp3 (phospholipid phosphatase 3)
- Tcf7l1 (transcription factor 7 like 1 (T cell specific, HMG box))
- Zic3 (zinc finger protein of the cerebellum 3)

Set: Rostral-Caudal Axis Duplication MP:0012156
